Organism: Homo sapiens
Source: Enrichr library GO Biological Process 2026
Set type: genes annotated to a Gene Ontology biological process
Resource: http://www.geneontology.org/

Genes (62):
- ADGRG6 (adhesion G protein-coupled receptor G6)
- AGRN (agrin)
- AMELX (amelogenin X-linked)
- ATP7A (ATPase copper transporting alpha)
- BMP2 (bone morphogenetic protein 2)
- BMP4 (bone morphogenetic protein 4)
- CCN3 (cellular communication network factor 3)
- CD44 (CD44 molecule (IN blood group))
- CHI3L1 (chitinase 3 like 1)
- COL11A2 (collagen type XI alpha 2 chain)
- COL2A1 (collagen type II alpha 1 chain)
- CREB3L2 (cAMP responsive element binding protein 3 like 2)
- CTDSPL2 (CTD small phosphatase like 2)
- DAG1 (dystroglycan 1)
- DDRGK1 (DDRGK domain containing 1)
- EPYC (epiphycan)
- FGF2 (fibroblast growth factor 2)
- FGF4 (fibroblast growth factor 4)
- FGFR3 (fibroblast growth factor receptor 3)
- GDF2 (growth differentiation factor 2)
- GDF5 (growth differentiation factor 5)
- GHRL (ghrelin and obestatin prepropeptide)
- GPLD1 (glycosylphosphatidylinositol specific phospholipase D1)
- HES5 (hes family bHLH transcription factor 5)
- HMGA2 (high mobility group AT-hook 2)
- HOXA11 (homeobox A11)
- HOXD3 (homeobox D3)
- HYAL1 (hyaluronidase 1)
- HYAL2 (hyaluronidase 2)
- HYAL3 (hyaluronidase 3)
- IHH (Indian hedgehog signaling molecule)
- IL17F (interleukin 17F)
- ITGB8 (integrin subunit beta 8)
- MEF2C (myocyte enhancer factor 2C)
- NFATC2 (nuclear factor of activated T cells 2)
- NFIB (nuclear factor I B)
- OGN (osteoglycin)
- OPTC (opticin)
- OSR1 (odd-skipped related transcription factor 1)
- OSR2 (odd-skipped related transciption factor 2)
- PKD1 (polycystin 1, transient receptor potential channel interacting)
- RUNX1 (RUNX family transcription factor 1)
- RUNX2 (RUNX family transcription factor 2)
- RUNX3 (RUNX family transcription factor 3)
- SCX (scleraxis bHLH transcription factor)
- SLC26A2 (solute carrier family 26 member 2)
- SLC39A14 (solute carrier family 39 member 14)
- SNORC (secondary ossification center associated regulator of chondrocyte maturation)
- SNX19 (sorting nexin 19)
- SOX5 (SRY-box transcription factor 5)
- SOX6 (SRY-box transcription factor 6)
- SOX9 (SRY-box transcription factor 9)
- SULF1 (sulfatase 1)
- SULF2 (sulfatase 2)
- TGFB1 (transforming growth factor beta 1)
- TRIP11 (thyroid hormone receptor interactor 11)
- TRPV4 (transient receptor potential cation channel subfamily V member 4)
- WNT10B (Wnt family member 10B)
- WNT2B (Wnt family member 2B)
- WNT5B (Wnt family member 5B)
- WNT7A (Wnt family member 7A)
- ZBTB16 (zinc finger and BTB domain containing 16)

Gene set: Cartilage Development (GO:0051216)
